Gene set: Inflammatory conditions of jaw
Species: Homo sapiens
Database: Enrichr library PheWeb 2019
Set type: genes mapped to variants associated with a trait
Resource: http://pheweb.sph.umich.edu/

Genes (19):
MAGI1, KCNV1, MAMDC2, ITGAE, GOT1, AC008394.1, NKAIN1, LPP, EVI5, SLCO3A1, MRM1, CLDN5, CPQ, GFI1, TMEM132C, SEPTIN5, GGNBP2, CNTN4, RASA1
